positive regulation of rRNA processing
Mus musculus, Gene Ontology annotations

Any process that activates or increases the frequency, rate or extent of rRNA processing.

Identifier: GO:2000234
Parent terms: is a positive regulation of RNA metabolic process; is a regulation of rRNA processing
Regulates: positively regulates rRNA processing
Aspect: biological process
Evidence codes: IBA biological aspect of ancestor; IEA electronic annotation; ISO sequence orthology; ISS sequence or structural similarity

Genes annotated directly (5):
- Bud23 (BUD23, rRNA methyltransferase and ribosome maturation factor): involved in, ISS; ISO
- Dimt1 (DIM1 rRNA methyltransferase and ribosome maturation factor): involved in, ISS; IEA; ISO
- Sirt7 (sirtuin 7): involved in, ISS; IEA; ISO
- Trmt112 (tRNA methyltransferase 11-2): involved in, ISS; IEA; ISO
- Wdr75 (WD repeat domain 75): involved in, IBA; IEA; ISO

Genes annotated directly: involved in, IEA; ISO (5):
- Heatr1 (HEAT repeat containing 1)
- Riok1 (RIO kinase 1)
- Utp15 (UTP15 small subunit processome component)
- Wdr43 (WD repeat domain 43)
- Riok2 (RIO kinase 2)
